Organism: Homo sapiens
Source: Enrichr library Jensen COMPARTMENTS
Set type: proteins located in a subcellular compartment
Resource: http://compartments.jensenlab.org/

Genes (62):
ALB, AMACR, AMY1A, AMY1B, AMY1C, AMY2A, APCDD1, ASAH1, BMERB1, CMAS, COASY, CST3, CYP11B1, CYP2C18, DCXR, ELOVL6, F2, F3, F7, FXYD5, GSTO1, HORMAD1, HRH2, HSD17B12, IFNE,
IL6, INS, KLK3, KNG1, LARS1, LCN2, LRSAM1, MLIP, MLX, MORC1, MUL1, NAAA, NALF2, NCBP1, NDNF, OXT, P4HTM, PHC3, PIEZO2, PLA1A, POLB, PRAC1, RELT, REN, RNF112,
RRBP1, SACS, SAMHD1, SEM1, SERPINC1, SH3BP5, SMR3B, SNORA10, TECR, TRIT1, TXNDC9, WBP2NL

Gene set: Crystalloid
